Organism: Homo sapiens
Source: miEAA, miRTarBase mature

microRNAs (35):
- hsa-miR-4458
- hsa-miR-3529-5p
- hsa-miR-2467-3p
- hsa-let-7a-5p
- hsa-miR-23b-3p
- hsa-miR-4787-5p
- hsa-miR-202-3p
- hsa-miR-5010-5p
- hsa-miR-6831-5p
- hsa-let-7f-5p
- hsa-miR-23c
- hsa-miR-3678-3p
- hsa-miR-98-5p
- hsa-miR-3158-5p
- hsa-miR-759
- hsa-miR-379-5p
- hsa-let-7c-5p
- hsa-let-7d-5p
- hsa-miR-4462
- hsa-let-7g-5p
- hsa-let-7i-5p
- hsa-miR-6727-5p
- hsa-miR-3677-5p
- hsa-miR-4525
- hsa-miR-488-3p
- hsa-miR-23a-3p
- hsa-miR-3927-3p
- hsa-let-7e-5p
- hsa-miR-181a-5p
- hsa-miR-130a-5p
- hsa-miR-6730-5p
- hsa-miR-142-3p
- hsa-let-7b-5p
- hsa-miR-106b-5p
- hsa-miR-4500

microRNA set: FAM222B
